Organism: Sus scrofa
Source: Gene Ontology annotations
Aspect: biological process
Evidence codes: IBA biological aspect of ancestor; IEA electronic annotation

Genes annotated directly (1):
- CARNS1: involved in, IEA; IBA

GO term: carnosine biosynthetic process
The chemical reactions and pathways resulting in the formation of the dipeptide beta-alanyl-L-histidine (carnosine).
Identifier: GO:0035499
Synonyms: carnosine anabolism; carnosine biosynthesis; carnosine formation; carnosine synthesis
Parent terms: is a amino acid biosynthetic process; is a carnosine metabolic process; is a carboxylic acid biosynthetic process
